MP:0001695 abnormal gastrulation
Mus musculus, Enrichr library MGI Mammalian Phenotype 2017

Set type: genes associated with a phenotype

Genes (51):
- Acvr1 (activin A receptor, type 1)
- Acvr2a (activin receptor IIA)
- Adamts9 (ADAM metallopeptidase with thrombospondin type 1 motif 9)
- Bard1 (BRCA1 associated RING domain 1)
- Bcor (BCL6 interacting corepressor)
- Cops2 (COP9 signalosome subunit 2)
- Crb2 (crumbs family member 2)
- Cripto (cripto, EGF-CFC family member)
- Ctnnb1 (catenin beta 1)
- Cul3 (cullin 3)
- Dab2 (disabled 2, mitogen-responsive phosphoprotein)
- Dctn1 (dynactin 1)
- Dhx9 (DExH-box helicase 9)
- Dpy30 (dpy-30, histone methyltransferase complex regulatory subunit)
- Drap1 (DR1 associated protein 1)
- Fgfr1 (fibroblast growth factor receptor 1)
- Fn1 (fibronectin 1)
- Hdac3 (histone deacetylase 3)
- Hnf4a (hepatic nuclear factor 4, alpha)
- Htt (huntingtin)
- Huwe1 (HECT, UBA and WWE domain containing 1)
- Kdm1a (lysine (K)-specific demethylase 1A)
- Lama1 (laminin, alpha 1)
- Mdm2 (MDM2 proto-oncogene)
- Mesp1 (mesoderm posterior 1)
- Mesp2 (mesoderm posterior 2)
- Mtch2 (mitochondrial carrier 2)
- Mtor (mechanistic target of rapamycin kinase)
- Nodal (nodal growth differentiation factor)
- Nono (non-POU-domain-containing, octamer binding protein)
- Nr4a3 (nuclear receptor subfamily 4, group A, member 3)
- Nup98 (nucleoporin 98)
- Palb2 (partner and localizer of BRCA2)
- Pign (phosphatidylinositol glycan anchor biosynthesis, class N)
- Plpp3 (phospholipid phosphatase 3)
- Psmd4 (proteasome (prosome, macropain) 26S subunit, non-ATPase, 4)
- Ptbp1 (polypyrimidine tract binding protein 1)
- Pten (phosphatase and tensin homolog)
- Ptpn11 (protein tyrosine phosphatase, non-receptor type 11)
- Rac1 (Rac family small GTPase 1)
- Rps6ka6 (ribosomal protein S6 kinase A6)
- Sall4 (spalt like transcription factor 4)
- Snai1 (snail family zinc finger 1)
- Spint2 (serine protease inhibitor, Kunitz type 2)
- Srf (serum response factor)
- Tsg101 (tumor susceptibility gene 101)
- Tsix (X (inactive)-specific transcript, opposite strand)
- Wasl (WASP like actin nucleation promoting factor)
- Wnt3a (WNT family member 3A)
- Zfr (zinc finger RNA binding protein)
- Zic3 (zinc finger protein of the cerebellum 3)
